microRNA set: extrinsic component of presynaptic active zone membrane (GO:0098891)
Species: Mus musculus
Database: miEAA, GO Annotations indirect mature

microRNAs (1):
- mmu-miR-26a-5p
